Organism: Homo sapiens
Source: miEAA, NPInter mature

microRNAs (37):
hsa-miR-570-3p, hsa-miR-15b-3p, hsa-miR-130b-3p, hsa-miR-3173-3p, hsa-miR-1243, hsa-miR-582-3p, hsa-miR-3116, hsa-miR-424-3p, hsa-miR-28-3p, hsa-miR-548f-3p, hsa-miR-548a-3p, hsa-miR-2115-3p, hsa-miR-532-3p, hsa-miR-421, hsa-miR-1298-5p, hsa-miR-6835-3p, hsa-miR-300, hsa-miR-487a-3p, hsa-miR-101-3p, hsa-miR-497-3p, hsa-miR-18a-3p, hsa-miR-15a-3p, hsa-miR-382-5p, hsa-miR-151a-3p, hsa-miR-548e-3p,
hsa-miR-16-1-3p, hsa-miR-708-3p, hsa-miR-339-5p, hsa-miR-589-3p, hsa-miR-195-3p, hsa-miR-298, hsa-miR-361-3p, hsa-miR-934, hsa-miR-646, hsa-miR-1827, hsa-miR-548x-3p, hsa-miR-650

microRNA set: C9orf91
